GO term: urate transmembrane transporter activity
Species: Rattus norvegicus
Database: Gene Ontology annotations
Description: Enables the transfer of urate from one side of a membrane to the other. Urate is the anion of uric acid, 2,6,8-trioxypurine, the end product of purine metabolism in certain mammals and the main excretory product in uricotelic animals.
Identifier: GO:0015143
Synonyms: uric acid transmembrane transporter activity
Parent terms: is a salt transmembrane transporter activity
Aspect: molecular function
Evidence codes: IBA biological aspect of ancestor; IEA electronic annotation; ISO sequence orthology; ISS sequence or structural similarity

Genes annotated directly (7):
- Slc17a1 (solute carrier family 17 member 1): enables, IEA
- Slc22a13 (solute carrier family 22 member 13): enables, ISO
- Slc17a2 (solute carrier family 17, member 2): enables, IEA; ISO
- Slc17a4 (solute carrier family 17, member 4): enables, IEA; ISO
- Slc2a9 (solute carrier family 2 member 9): enables, IEA; ISO
- Slc22a12 (solute carrier family 22 member 12): enables, ISS; IEA; ISO
- Slc17a3 (solute carrier family 17 member 3): enables, IBA; IEA; ISO

Genes annotated directly: enables, ISS; ISO (4):
Abcc4 Abcg2 Slc23a1 Slc29a3
